Relations of Homo sapiens CNTN1 in curated interaction databases, through Pathway Commons

CNTN1 interacts with ARMC1 (IntAct/BioGRID) [PMID 26186194, 28514442, 33961781]; CCNL2 (IntAct/BioGRID) [PMID 26186194, 28514442, 33961781]; CEACAM21 (IntAct/BioGRID) [PMID 26186194, 28514442, 33961781]; CERS2 (BioGRID) [PMID 33961781]; CNTN2 (BioGRID/HPRD) [PMID 12139915]; CNTN6 (HPRD) [PMID 14592966]; CNTNAP1 (HPRD) [PMID 14592966]; CNTNAP2 (IntAct) [PMID 26721881]; DGUOK (IntAct/BioGRID) [PMID 26186194, 28514442, 33961781]; DISC1 (IntAct) [PMID 31413325]; DNAAF2 (IntAct/BioGRID) [PMID 26186194, 28514442, 33961781]; FBXO2 (BioGRID) [PMID 33961781]; FCGRT (BioGRID) [PMID 33961781]; FMR1 (IntAct) [PMID 31413325]; FYN (HPRD) [PMID 7595520]; GJB7 (IntAct/BioGRID) [PMID 28514442, 33961781]; GPM6A (BioGRID) [PMID 33961781]; GPR37 (IntAct/BioGRID) [PMID 28298427]; HASPIN (IntAct/BioGRID) [PMID 32707033]; HAX1 (IntAct/BioGRID) [PMID 26186194, 28514442, 33961781]; HOXB5 (IntAct/BioGRID) [PMID 26186194, 28514442, 33961781]; HTT (IntAct) [PMID 17500595]; IFNAR2 (IntAct) [PMID 21969550]; KCNA2 (HPRD) [PMID 14592966]; KCNAB1 (HPRD) [PMID 14592966].
CNTN1 interacts with KRT17 (BioGRID) [PMID 29859926]; KRT18 (IntAct/BioGRID) [PMID 30021884]; L1CAM (HPRD) [PMID 7595520]; MAGEA3 (BioGRID) [PMID 33961781]; MAPK6 (IntAct/BioGRID) [PMID 21900206]; MAPT (IntAct) [PMID 35063084]; MAVS (BioGRID) [PMID 35171955]; MCAM (IntAct/BioGRID) [PMID 26186194, 28514442, 33961781]; MED21 (IntAct/BioGRID) [PMID 28514442, 33961781]; MKRN2 (BioGRID) [PMID 32460013]; MYH4 (BioGRID) [PMID 33961781]; NOTCH1 (BioGRID/HPRD) [PMID 14567914]; NOTCH2 (BioGRID/HPRD) [PMID 14567914]; NUFIP1 (IntAct/BioGRID) [PMID 26186194, 28514442, 33961781]; PCDHGB1 (IntAct/BioGRID) [PMID 28514442, 33961781]; PCDHGC3 (IntAct/BioGRID) [PMID 28514442, 33961781]; PIK3CA (IntAct) [PMID 34591642]; PPP1CA (IntAct/BioGRID) [PMID 22321011]; PRNP (HPRD) [PMID 15146195]; PROP1 (IntAct) [PMID 23732115]; PTPRB (BioGRID/HPRD) [PMID 7628014, 9049255]; PTPRZ1 (IntAct/DIP/BioGRID) [PMID 12700241, 21969550]; RTN4 (HPRD) [PMID 14592966]; RYK (BioGRID) [PMID 33961781]; SCN1B (BioGRID) [PMID 14761957].
CNTN1 interacts with SCN3A (BioGRID) [PMID 15317864]; SCNN1B (HPRD) [PMID 14761957]; SIGLECL1 (IntAct/BioGRID) [PMID 28514442, 33961781]; TNC (HPRD) [PMID 10103110]; TNR (HPRD) [PMID 9081628]; TRIM67 (BioGRID) [PMID 36215168]; USP14 (IntAct/BioGRID) [PMID 28514442, 33961781]; USP25 (BioGRID) [PMID 35171955].